# TG(22:0/20:5(5Z,8Z,11Z,14Z,17Z)/22:6(4Z,7Z,10Z,13Z,16Z,19Z))

Organism: Homo sapiens
Source: Harmonizome dataset HMDB Metabolites of Enzymes
Set type: metabolite
Association: protein-metabolite associations by manual literature curation
Measurement: association by literature curation

Genes (34):
CES1, APOA1, LIPE, CEL, PNPLA3, LIPG, MOGAT2, MOGAT3, DGAT2, MOGAT1, CPT1B, APOC3, PNLIP, P4HB, CD36, CETP, MGLL, LIPC, SLC27A1, APOA4, PNLIPRP2, PNLIPRP1, APOE, PLB1, LIPA,
PNPLA4, MTTP, LIPF, LPL, CPT2, APOB, CPT1A, DGAT1, APOA5

Link: http://www.hmdb.ca/metabolites/HMDB46929
